Organism: Caenorhabditis elegans
Source: WormBase anatomy annotations

Genes expressed here (3):
- inx-13 (Innexin): WBPaper00034741 | enriched, WBPaper00061340; WBPaper00065841
- mls-2 (Homeobox protein mls-2): WBPaper00041013
- ptr-10 (SSD domain-containing protein): WBPaper00031917 | enriched, WBPaper00061340; WBPaper00065841

Genes expressed here: enriched, WBPaper00061340 (225):
acl-11, aff-1, aqp-2, atgp-2, axl-1, BE10.4, best-13, bug-1, C01F1.5, C02F12.8, C03G6.17, C04A11.1, C06E4.2, C09B8.8, C09F12.2, C11H1.7, C17G1.5, C23H3.2, C25E10.5, C26B9.6, C38C3.6, C43D7.4, C45E5.1, C49C3.15, C49C8.8,
C54F6.12, C54G4.7, cepr-104.2, clc-2, clc-5, clc-8, clp-10, clp-7, col-9, col-98, cyld-1, cyp-29A2, cyp-33A1, dap-1, ddo-3, dhs-3, dhsl-4, dis-3, dma-1, egl-38, exc-1, exc-12, exc-7, F08G12.11, F09C6.11,
F11E6.8, F13E9.11, F13H10.6, F14D7.2, F16F9.4, F20G2.3, F22B7.1, F26D11.1, F26F12.3, F33G12.6, F44D12.6, F47H4.2, F52C9.5, F53B3.3, F53E4.2, F54C8.6, F54D12.2, F55D12.1, F58E6.11, F59B2.14, faah-4, fbxb-2, fbxb-24, fbxb-36, fbxo-11.2,
fem-3, flcn-1, fln-2, flp-15, fmo-2, fmo-4, fox-1, frl-1, gcy-22, gegf-1, gly-3, gmeb-3, grl-1, gst-10, gst-21, gst-28, gst-35, gst-5, H05C05.4, hgap-2, hhat-2, his-48, hot-6, hrg-1, hum-2,
ifa-4, K02E10.6, K02G10.5, K09H11.9, kri-1, kup-1, lact-2, lfi-1, lgc-33, lgl-1, lron-14, M03F8.5, M05B5.3, mab-31, madf-1, magi-1, magu-2, marc-4, mca-2, mex-3, mfb-1, mnr-1, moc-6, mom-1, nex-3,
nhr-126, nhr-183, nhr-221, nhr-23, nhr-49, nhr-55, nhr-56, nhr-58, nhr-61, nhr-91, nlp-16, nlp-57, npr-36, obr-2, pac-1, par-3, perm-5, phaf-1, pqn-83, pros-1, ptr-22, R01H10.4, R05G6.10, R09A8.5, R11G1.2,
scly-1, sdz-33, sdz-6, sel-7, slt-1, snf-3, spp-19, sra-32, srd-54, srg-23, srj-38, srlf-31, srx-18, srx-74, srx-76, str-169, suox-1, swt-2, syx-2, T01C8.2, T03D8.6, T04C12.11, T04C12.8, T05A7.7, T07F12.1,
T10B5.10, T19C3.4, T19D12.6, T23B3.2, T23F2.3, T25B9.12, T27E9.6, trpa-2, tth-1, ttr-15, ttr-18, ttr-26, ttr-31, ttr-43, ttr-51, twk-16, txt-17, ugt-55, uig-1, vet-2, W03G11.4, wrk-1, Y110A2AL.4, Y12A6A.1, Y20F4.4,
Y34B4A.4, Y38A10A.11, Y40B10A.9, Y54G2A.11, Y54G2A.26, Y57E12AR.1, Y69H2.3, Y71F9AL.10, ZC412.10, ZC412.5, ZC449.4, ZC449.5, ZC84.7, zfh-2, zig-8, ZK1128.7, ZK131.11, ZK470.14, ZK546.2, ZK563.2, ZK688.7, ZK856.7, ZK896.5, zmp-5, ztf-1

Genes expressed here: enriched, WBPaper00061340; WBPaper00065841 (71):
- atf-8 (BZIP domain-containing protein)
- bed-3 (Zinc finger BED domain-containing protein 3)
- blmp-1 (B lymphocyte-induced maturation protein 1 homolog)
- C01B10.11 (DUF7596 domain-containing protein)
- C01C10.2 (MYM-type domain-containing protein)
- C07A9.12 (CX domain-containing protein)
- C08G9.2 (uncharacterized protein)
- C09F5.1 (BRICHOS domain-containing protein;BRICHOS domain-containing protein C09F5.1)
- C11H1.9 (CRAL-TRIO domain-containing protein)
- C26B9.3 (uncharacterized protein)
- C30F12.5 (AbLIM_anchor domain-containing protein)
- cdh-3 (Cadherin-3)
- ceh-31 (Homeobox protein ceh-31)
- che-14 (SSD domain-containing protein)
- col-177 (Col_cuticle_N domain-containing protein)
- cutl-21 (ZP domain-containing protein)
- cutl-24 (ZP domain-containing protein)
- cutl-28 (CUTiclin-Like)
- D2030.12 (DUF4129 domain-containing protein)
- dbd-14 (DB domain-containing protein)
- dyf-4 (Protein dyf-4)
- F10E9.12 (DUF7107 domain-containing protein)
- F32A5.4 (uncharacterized protein)
- F35H8.2 (Glycosyltransferase family 92 protein)
- F46G11.2 (uncharacterized protein)
- F57G12.2 (C2H2-type domain-containing protein;Spt4 domain-containing protein)
- F59F5.7 (DM13 domain-containing protein)
- gmap-2 (GM2 Activator Protein family member)
- gpx-5 (Glutathione peroxidase)
- hhat-1 (Protein-cysteine N-palmitoyltransferase HHAT)
- hil-7 (Histone H1)
- hsp-43 (SHSP domain-containing protein)
- ifa-1 (Intermediate filament protein A;Intermediate filament protein ifa-1)
- ifb-1 (Intermediate filament protein ifb-1)
- inx-12 (Innexin-12)
- inx-5 (Innexin-5)
- K11G9.5 (Major facilitator superfamily (MFS) profile domain-containing protein)
- K12G11.6 (BPTI/Kunitz inhibitor domain-containing protein)
- kcc-3 (Amino acid permease;Potassium/chloride cotransporter 3)
- let-4 (Leucine-rich repeat-containing protein let-4)
- let-653 (Protein let-653)
- lgc-27 (Neurotransmitter-gated ion-channel ligand-binding domain-containing protein)
- lipl-6 (Partial AB-hydrolase lipase domain-containing protein)
- lpr-1 (Lipocalin domain-containing protein;Lipocln_cytosolic_FA-bd_dom domain-containing protein)
- lpr-3 (Lipocalin domain-containing protein)
- lpr-4 (Lipocalin domain-containing protein)
- lpr-6 (LiPocalin-Related protein)
- ltd-1 (Lim and transglutaminase domain protein ltd-1)
- M03E7.2 (uncharacterized protein)
- mam-8 (MAM domain-containing protein)
- mup-4 (Transmembrane matrix receptor MUP-4)
- nas-13 (Zinc metalloproteinase nas-13)
- oac-46 (Acyltransferase 3 domain-containing protein)
- phlp-2 (Protein phosphatase PHLPP-like protein)
- pqn-35 (Prion-like-(Q/N-rich) domain-bearing protein 25)
- ptr-15 (SSD domain-containing protein)
- pugs-4 (C6 domain-containing protein)
- R03A10.5 (CRAL-TRIO domain-containing protein)
- R08A2.5 (START domain-containing protein)
- rdy-2 (MARVEL domain-containing protein)
- spig-1 (DUF4473 domain-containing protein)
- srlf-1 (SXP/RAL-2 family protein Ani s 5-like cation-binding domain-containing protein)
- sru-27 (Serpentine Receptor, class U)
- T02B11.6 (Major facilitator superfamily (MFS) profile domain-containing protein)
- T13C2.2 (uncharacterized protein)
- W06A11.1 (Protein quiver)
- W07G4.8 (TonB-dependent receptor)
- W09G12.10 (uncharacterized protein)
- Y22D7AL.6 (DUF5675 domain-containing protein)
- Y32G9B.1 (DUF148 domain-containing protein;Ntox28 domain-containing protein;STI1 domain-containing protein)
- Y38H6A.5 (Activin_recp domain-containing protein;UPAR/Ly6 domain-containing protein)

Genes expressed here: enriched, WBPaper00065841 (525):
lgc-45, let-805, C16B8.3, R05G9R.1, cuti-1, C36B7.5, nlp-27, clhm-1, grl-18, pqn-37, Y55B1BL.1, F53B3.5, ptr-16, twk-22, F53B3.6, Y18H1A.9, C35A11.2, C13B4.1, nas-7, C16B8.2, fbn-1, ZK809.9, F21G4.1, Y37A1A.3, F47E1.4,
cdh-9, dhs-16, gmap-3, col-10, abu-12, B0403.5, acn-1, ttr-30, C34D1.4, ptc-3, B0507.9, K10G4.3, dbd-7, elf-1, C32D5.12, col-34, linc-84, dhs-5, col-118, ven-1, ptr-18, rtkn-1, T05A7.1, lec-8, Y38F1A.8,
T25G12.3, ptr-6, C45G9.10, Y106G6E.3, mlt-9, F58A3.3, Y59E9AL.4, cutl-8, cpn-2, lpr-5, magu-4, Y48G1BR.1, Y37A1A.4, B0393.5, C18E9.9, C40H1.9, epic-3, sma-1, Y62H9A.12, lin-44, cpg-23, F18E9.4, C06E7.4, C39E9.8, tyr-6,
K09C8.7, grh-1, fkb-7, E04F6.8, cutl-4, B0222.5, arrd-23, Y57G11C.31, nlp-29, T14A8.2, C08B6.10, K01A6.4, C30G12.4, col-123, col-141, doxa-1, sta-2, Y51H4A.24, spi-1, adt-3, dpy-31, F09E10.1, hmit-1.3, klp-6, rig-4,
nssp-41, M7.12, sqt-3, K03H9.3, C25E10.10, crim-1, cpg-7, acs-3, C18D11.1, C17G10.6, hex-5, F37C4.6, col-69, col-174, F33D11.16, M03F4.6, F53A9.7, dpy-13, gpx-6, Y15E3A.4, cyk-1, R09B5.11, C25F9.14, F56B3.2, Y48G8AL.16,
C15F1.1, Y43C5A.3, H03E18.1, epic-2, nssp-6, cyp-13A2, Y46H3A.4, grl-4, col-113, grdn-1, Y105C5B.5, col-125, spig-8, igcm-1, cut-4, cnc-8, cutl-3, Y53F4B.27, C34C12.6, col-48, clc-4, B0410.3, pitr-3, nlp-34, irld-6,
F32D1.11, ser-7, ugt-31, Y4C6B.2, C39E9.7, ZK795.6, ptr-20, Y106G6E.1, zipt-2.2, ttr-59, col-150, C11E4.7, K09H9.8, C34F11.8, jud-4, itr-1, sul-3, C07E3.10, dbd-17, F44A2.3, ham-2, F17H10.2, dex-1, lec-6, mua-6,
sqr-1, B0034.1, vab-23, ZC513.7, ttr-32, qua-1, spin-1, F10D11.6, lrp-1, col-89, Y47D7A.11, Y48G8AL.12, tep-1, col-61, nipi-4, mam-1, F47E1.2, col-144, C50F4.8, lin-42, acp-6, R148.5, nep-18, F33D4.6, R102.11,
bli-3, abu-13, nhr-25, dbd-8, txdc-12.1, T16G1.2, bus-24, fbxl-5, nlp-28, plep-1, pept-2, ceeh-1, ptr-23, K09H11.4, spig-18, F57F5.3, ptr-17, F53A9.6, F01D5.6, nas-8, T04F3.1, R02E4.3, suro-1, rap-3, F43G6.4,
grl-12, atf-2, ins-20, dbd-15, F13D11.4, T03F7.7, H13N06.2, F55A12.6, F22B5.6, cutl-20, his-3, F55B11.4, C04F12.16, F52F10.2, T17H7.7, C18D11.6, srx-124, cnc-1, C31C9.7, R03H10.2, C05D12.1, ugt-49, grl-14, lips-3, Y73B6BL.44,
C30G12.10, igcm-3, Y54F10AM.6, C14B9.3, gcp-2.2, ptr-11, F39D8.3, clec-1, C25E10.8, R05D3.9, T25G12.11, clh-3, ZK896.1, T10H9.8, lgc-21, K02B12.6, F59E11.7, C15F1.2, col-96, spp-13, dhs-4, pah-1, F45D3.4, Y39B6A.9, cpg-22,
ptr-14, H14A12.5, F58E6.13, cyp-42A1, F46C3.6, ceh-6, dcar-1, R03G8.3, ZK84.1, fshr-1, clec-197, nspg-1, chil-13, K02G10.15, Y45F10D.14, Y47D7A.9, C33G8.2, scav-2, oac-29, ham-1, cutl-16, M162.5, col-105, eat-20, mua-3,
fbxb-65, ctg-1, col-68, mboa-1, lin-46, pat-12, mlt-8, best-21, dbd-5, ceh-43, cutl-9, hrg-14, F41C3.11, spig-16, F47B10.5, Y58A7A.2, F21A3.3, dbd-9, best-14, col-13, str-87, lon-1, Y105E8A.13, abcx-1, noah-2,
C09D4.1, D1086.8, egl-5, grl-26, spig-17, F59E11.5, bus-10, noah-1, F54C1.6, T19B10.2, ZK930.2, T20F5.8, C52G5.2, col-33, F44E2.4, kcnl-3, C05D9.9, col-166, Y71G12B.25, col-3, F42A8.1, sem-2, ctsa-3.2, C25E10.12, mab-3,
twk-1, C27A7.5, col-176, rhy-1, aagr-4, W04G3.10, AC3.5, lips-7, F28H7.8, rabs-5, bas-1, C50A2.3, cdd-1, lin-11, zig-3, cat-1, C08H9.15, nas-37, paqr-3, F23B12.4, H14N18.4, cnc-10, hpo-36, C49H3.16, F53H4.3,
R01E6.5, K07A1.13, col-154, R07E5.4, pana-1, F01G10.9, tyr-5, F55H12.4, F53A9.8, cutl-17, sptf-1, slc-36.4, glam-3, ZK353.2, rol-3, Y7A9A.79, Y39C12A.2, ttr-45, amdh-1, R09E10.13, nsy-4, grd-12, F33A8.7, F13D12.3, C06G1.1,
F59E11.6, fipr-13, gst-20, F56D3.1, gmap-1, Y57G7A.11, C06A12.19, F31D5.2, mam-5, C11H1.5, F14F9.8, sqt-2, Y41D4B.14, M60.4, col-14, col-142, cutl-29, adt-2, C48E7.1, Y46G5A.29, W03F9.11, clec-160, ceh-30, col-111, uroc-1,
ptr-4, slc-17.9, Y105C5A.8, agmo-1, dbd-19, cyp-29A1, C10C5.4, K02E11.15, pugs-11, F07C6.2, lips-9, abch-1, col-155, dec-7, F44F4.3, cutl-11, F41D9.2, best-1, lgc-43, klf-3, F32D8.7, ptr-2, daf-6, Y57E12B.10, R03G8.1,
cest-24, brp-1, H10E21.4, vap-2, lon-8, cysl-3, T21D12.12, F45E4.5, T01D3.3, mltn-13, T06D8.10, his-4, T08B1.4, pept-3, col-173, B0222.10, fasn-1, T02C1.1, nhx-9, spig-14, ram-5, F15B9.11, glam-5, W02F12.8, C01A2.2,
R09H10.1, grd-16, haly-1, C02F5.14, ZK154.1, F59B10.5, lin-26, alh-5, del-6, C23H4.8, nas-30, D1044.1, F48C1.8, K09H9.5, col-186, best-17, best-24, T19A5.3, chst-1, mab-7, C51E3.6, col-97, F36H1.11, B0457.2, mlt-3,
zipt-16, wrt-6, ttr-20, B0361.9, npr-25, F26F12.5, ptr-8, K01A2.5, ptr-3, F35C11.6, skpo-3, twk-47, C54E10.11, epic-1, C05D9.4, dpy-6, cutl-12, C10C5.3, col-109, F13B6.1, C01H6.4, egl-20, C34C12.7, ptr-1, D2023.1

Structure: OLQshDL
Quadrant outer labial sheath
Identifier: WBbt:0004430
Parent terms: is a OL sheath cell; part of anterior ganglion (post); part of OL quadrant dorsal left sensillum
